Gene list: PMC9528698-NIHMS1835045-supplement-Supp Table 11 15.Xlsx-Control TTN-Gene TTN
Species: Homo sapiens
Database: Enrichr library Rummagene kinases
Study: PMC9528698
Set type: gene sets mined from supplementary tables of open-access papers
Resource: https://rummagene.com/

Genes (532):
A2M, ABCA6, ABCG1, ABRA, ACAT1, ACMSD, ACTB, ACTG1, ADAM23, ADCY1, ADGRA3, ADH1A, ADH1B, ADH1C, ADRB1, AFAP1, AFF1, AGBL3, AK9, AKAP9, AKR1B1, ALPK2, ALS2CL, AMPD1, ANK2,
ANKRD6, ANXA1, AP1S2, APOBEC2, APOD, APOE, AQP4, AQP7, AQP7B, AQP7P3, ARHGDIA, ARHGEF37, ARMCX4, ASB10, ATP2B4, ATP2C2, ATP5ME, ATRAID, ATRX, AUP1, B2M, B3GALT2, B3GAT2, B4GALNT3, BCAM,
BCAP31, BCL11A, BCL6, BET1, BHLHE40, BLVRB, BMP7, BRCC3, BRIX1, BSG, BZW2, C1R, C1S, C3, C7, CA1, CACNB2, CASP6, CBX3, CCDC179, CCDC9B, CCL2, CD63, CDC37, CDCA2,
CDH18, CDH4, CDH8, CDIN1, CDS1, CEACAM19, CENPT, CEP85L, CES2, CFAP92, CFD, CHDH, CHPF, CHRDL2, CITED2, CKM, CLCN3, CLGN, CLMP, CLNK, CNN1, CNTNAP3, CNTNAP3B, CNTNAP3C, CNTNAP5,
COCH, COL15A1, COL1A1, COL4A2, COL6A1, COL6A2, COPS4, CORIN, CORO6, COXFA4L2, CPHXL, CPHXL2, CPNE3, CPS1, CPTP, CRACR2B, CREB3L1, CRIP2, CSMD1, CTSB, CWC25, CXADR, CYBA, DAP, DCN,
DDRGK1, DHRS1, DNAH11, DNAH3, DNAJB14, DOP1B, DPP6, DTD1, DUSP1, EDA, EDF1, EEF2K, EFHC2, EGF, EIF4E, ELF2, ELF3, EMILIN2, EML1, ENO3, ENO4, ENOPH1, ENOX2, ENPEP, EPHB1,
ERICH1, ETS2, ETV6, EXPH5, FABP4, FAM120C, FAM43A, FAM81A, FBXL13, FBXW7, FBXW8, FGF14, FHIP1A, FHL2, FHOD3, FKBP2, FLOT1, FN1, FOS, FRAS1, FRYL, FTL, FUCA2, G0S2, G3BP2,
GALNTL6, GAS2, GATA4, GBX1, GEM, GIMAP8, GMEB1, GNAL, GNG11, GPAA1, GPC1, GPC5, GPD2, GPT, GPX3, GRID2, GRIK1, GRK5, GRM8, GRXCR2, GSS, GSTK1, GZF1, H1-0, H1-2,
H2AZ1, H2BC5, HAND2, HCFC1R1, HEY2, HGSNAT, HIGD1B, HRH1, HRH2, HSDL1, HSPB1, HSPB3, HSPB7, HTRA3, ICA1, IDH2, IDO1, IFITM2, IFITM3, IFRD2, IKBKG, IL16, IL17RD, IL1RAPL1, IL1RAPL2,
IMP4, IMPA2, ING3, INTS12, IRF2, ISOC1, ITGA3, JUNB, KCNE1, KCNJ14, KCNK3, KIFC3, KLF6, KNG1, KRTAP10-1, KRTAP10-10, KRTAP10-11, KRTAP10-12, KRTAP10-2, KRTAP10-3, KRTAP10-4, KRTAP10-5, KRTAP10-6, KRTAP10-8, KRTAP10-9,
KYAT1, LAMA5, LAPTM4B, LARP1B, LARP7, LCORL, LDHA, LIMCH1, LMNA, LNPK, LOXL2, LPCAT3, LPCAT4, LRBA, LRCH4, LRP1, LRRC10, LRRN1, LRRTM4, LSM8, LTBR, LZTFL1, MAGIX, MALT1, MAN1C1,
MANBA, MAP2K1, MAPKAPK3, MARCHF11, MCTP2, MEIS1, MEP1B, METAP1, MFSD8, MGP, MGST1, MIB1, MID1IP1, MKRN3, MLF2, MME, MPG, MPPED2, MRPL1, MS4A13, MSRB3, MTA1, MTCH1, MYADM, MYH6,
MYL3, MYL6, MYO1E, NAA15, NCALD, NDC80, NDUFA1, NDUFB1, NDUFB9, NDUFC1, NECTIN1, NEURL1, NFE2L3, NFXL1, NIPSNAP3A, NIPSNAP3B, NKAIN2, NKX2-5, NOCT, NOMO1, NOMO2, NOMO3, NR3C2, NR4A1, NR4A3,
NRXN3, NUDT4, NUP107, NXN, ORC4, OSBPL8, PARM1, PARP9, PCOLCE, PDE1C, PDE4D, PDLIM5, PDP1, PEX5L, PFDN5, PFKM, PHKG1, PIR, PITPNM2, PKIA, PKNOX2, PKP4, PLA2G2A, PLA2R1, PLEKHJ1,
PLN, PLP2, PLPP5, PLTP, PMP22, PNRC1, POLD2, POLM, POLR2B, POR, POU6F1, PPA2, PPARGC1B, PPP1R16A, PPP1R1A, PPP1R1C, PPP1R3C, PPP1R3E, PPP3CA, PQBP1, PRELID2, PRSS48, PSMA7, PTDSS1, PTMA,
PTP4A3, PYGM, PZP, QRFPR, RAB2A, RAB9B, RABAC1, RABGGTA, RALYL, RANBP1, RAP1GDS1, RAPGEFL1, RAPH1, RASGRP2, RASSF3, RBFOX1, RHOT2, RIGI, RIMKLB, RING1, RNF122, ROBO2, RPL12, RPL13A, RPL21,
RPL34, RPLP0, RPLP0P6, RPLP2, RPS14, RPS17, RPS25, RSBN1L, RSU1, RTL8A, RTL8B, RTL8C, RUNX1, RUVBL1, S100A4, SBK1, SCN1A, SCPEP1, SCUBE3, SDR39U1, SEC24D, SEC61B, SEL1L3, SELENOK, SELENOS,
SEMA3A, SEMA5A, SERINC5, SERPINE1, SERPING1, SGCB, SH3BGRL3, SH3KBP1, SHARPIN, SHCBP1, SIGIRR, SIK2, SLC12A7, SLC16A2, SLC1A2, SLC25A39, SLC29A1, SLC35F1, SLC38A4, SLC4A3, SLC4A4, SLC51A, SLC8B1, SLC9A6, SLCO5A1,
SMARCAD1, SMIM35, SMTNL2, SMYD1, SPAG16, SPDYE4, SPHKAP, SPSB3, SSBP2, SSUH2, ST3GAL2, STARD7, STAT3, STEAP2, STIM2, STPG2, STRIP2, STXBP6, SUMF2, SYNM, SYT2, TANC1, TBX20, TCEAL9, TCF4,
TECRL, TENM4, TESC, TF, TIMP1, TLL1, TLL2, TMA7, TMA7B, TMEM144, TMEM168, TMEM219, TMEM220, TMEM230, TMEM258, TMEM65, TMEM67, TMSB10, TMSB4X, TOB1, TOGARAM2, TPM2, TPTE, TPTE2, TRABD,
TRAPPC1, TRIQK, TRMT112, TRMT9B, TRPC4, TSHR, TSPEAR, UBAP2, UBE2K, UBE3D, UBQLN2, ULK3, UPF3B, UQCR11, URM1, USP39, VAT1L, VIPR2, VPS35, VWC2, WASF1, WDFY3, XBP1, XRCC4, YWHAZ,
ZCCHC2, ZFP36L1, ZGRF1, ZNF251, ZNF260, ZNF521, ZNF7
